Set: PMC9314667-Table 1.xlsx-Regulons-HES6 HES6
Species: Homo sapiens
Database: Enrichr library Rummagene transcription factors
Study: PMC9314667
Set type: gene sets mined from supplementary tables of open-access papers
Resource: https://rummagene.com/

Genes (355):
ABHD13, ABHD2, ACAD9, ACSL3, ADAM23, ADAMTS2, ADCY1, ADGRL1, AFF3, AKIRIN1, AMDHD2, ANAPC1, ANKRD6, ANXA11, AP1B1, APH1B, APOLD1, ARSG, ATAD3A, ATAD3B, ATAD3C, ATP10A, ATP11A, ATP5F1D, ATP6AP1,
ATP6V0A1, ATP6V0D2, ATP6V1G1, ATP6V1H, B3GAT1, BAMBI, BCAS3, BCL7A, BEST1, BFAR, BIRC7, BNC2, BRI3BP, BRWD3, BTBD10, BTG3, BTRC, CA14, CABLES1, CACNA1H, CCDC6, CD55, CDC16, CDH3, CDK5R1,
CEACAM1, CEACAM5, CEACAM6, CEACAM7, CELSR1, CES1, CES1P1, CFAP418, CHAC1, CHCHD10, CHPT1, CHST9, CLCN5, CLCN7, CLDN14, CLN6, CNDP2, COL14A1, COLEC11, COLEC12, CORO1B, CREM, CRK, CROCC, CTSD,
CYGB, CYP27A1, DAB2, DAZAP1, DBP, DDX31, DENND2B, DGCR8, DHCR7, DIP2B, DIPK1B, DLGAP1, DPP7, DYRK2, EEIG1, EIF4EBP2, ELP3, ENPP1, EPB41, EPHA4, ESR2, ESRRA, EXPH5, FAHD1, FAM168B,
FAM174C, FAM50A, FAM76A, FAM89A, FASTKD4, FBLN1, FBXO36, FBXW4, FRMD8, FRMD8P1, FSD1L, FYN, FZR1, GAB2, GAB4, GAD1, GALNT3, GAS2L3, GCC1, GGA1, GGA2, GHDC, GLRX5, GLS, GM2A,
GNPTAB, GNS, GPAM, GPD2, GPM6A, GPR137B, GPR143, GRAMD4, GRB10, GREB1, GRTP1, GSDME, HDHD3, HES6, HIP1R, HLX, HMOX1, HPS1, HSD17B1, IFFO1, IGF2R, IGFBP2, IGSF8, IL6R, ILKAP,
IQCE, ITGA7, ITPKB, ITPRIP, JAKMIP2, KAT2A, KCNJ2, KCTD17, KDM1A, KIF3B, KRTAP19-3, KYAT1, LAMA1, LDB1, LMLN, LMNB2, LONP1, LONRF1, LPCAT1, LRP3, LRP4, LRRC4, LRRC8A, LSS, LUM,
MAD2L1BP, MAFG, MAPK12, MAPK4, MC1R, MCF2L, MCRIP2, MECR, MED15, MET, MICAL1, MICOS10-NBL1, MKNK1, MMP14, MMS19, MSTO1, MTRF1L, MTUS1, MVD, MXRA7, MYH14, MYO10, MYO1D, MYO9B, NAGLU,
NAV2, NBL1, NCALD, NCLN, NFKBIZ, NHERF1, NHSL1, NOX4, NSMCE3, NT5DC1, NUDT4, NUFIP2, NXN, OCA2, ONECUT2, OPTN, OSTM1, PAG1, PANK3, PAX3, PCNX3, PDE4D, PDE5A, PDIA5, PDK4,
PDZD4, PFKP, PGLS, PIK3CD, PIP4K2C, PITRM1, PLAAT1, PLD1, PLEKHG1, PLXNC1, POPDC3, PPARA, PPARGC1B, PPFIBP2, PPRC1, PRKCH, PRUNE2, PSG1, PSG3, PSG4, PSG6, PSG7, PSG8, PSG9, PTP4A1,
QSOX2, RAB17, RAB3C, RAB6B, RAP2B, RASGRP3, RASSF3, RDH13, RELT, RERE, RETREG2, RFLNB, RFTN1, RGS12, RNLS, ROBO2, ROR1, RRAGD, SAMD8, SAMM50, SAP30L, SCARB1, SDF2L1, SEMA4C, SEMA5A,
SEPHS1, SH3PXD2B, SH3TC1, SHLD2, SIGIRR, SIRAL2, SLC11A2, SLC15A4, SLC16A6, SLC16A7, SLC25A25, SLC25A28, SLC25A32, SLC25A39, SLC27A4, SLC37A1, SLC38A12, SLC38A8, SLC39A11, SLC4A2, SLC66A2, SLC6A15, SLC6A17, SLC7A11, SLC7A4,
SLC7A5, SLCO5A1, SLK, SNAPC4, SNCA, SNX8, SOCS2, SPRING1, SS18L1, STAM, STK39, STXBP6, SUN2, SUPV3L1, SYT14, TACC1, TBC1D14, TBX2, TCFL5, TDRD3, TDRD7, TLE1, TLNRD1, TMC6, TMEM204,
TNFAIP3, TNFSF13B, TNK2, TPST2, TRPM1, TSPAN17, TSPAN9, TYRP1, TYSND1, UAP1L1, UCK1, UGCG, UQCC6, URGCP, VEGFB, VLDLR, VPS18, VTI1B, WAPL, WASL, WDFY1, WDR81, WDR90, WIPI1, ZBED4,
ZFAND5, ZFYVE27, ZG16B, ZMYND11, ZNF598
